Disease: autosomal dominant intellectual developmental disorder 59
Species: Caenorhabditis elegans
Database: Alliance of Genome Resources disease annotations
Description: An autosomal dominant intellectual developmental disorder that has material basis in heterozygous mutation in the CAMK2G gene on chromosome 10q22.
Identifier: DOID:0061033
Synonyms: autosomal dominant mental retardation 59; intellectual developmental disorder 59; MRD59
Parent terms: is a autosomal dominant intellectual developmental disorder
Evidence codes: IEA electronic annotation

Associated genes (1):
- unc-43 (Calcium/calmodulin-dependent protein kinase II association-domain domain-containing protein;Calcium/calmodulin-dependent protein kinase type II): implicated via orthology, IEA based on CAMK2G (Hsa)
